HuBMAP ASCT+B Annotations
Organism: Homo sapiens
Source: Harmonizome
Anatomical structure and cell type biomarker annotations from the HuBMAP ASCT+B tables

Brain_CT2_Inh L3-6 VIP UG0898H09: GALNT10
Fallopian tube_CT1_neutrophil: FCGR1A, HLA-DRA, VEGFA
Brain_CT2_CGE 293: HS3ST3A1, IQGAP2
Brain_CT2_Splat 348: HOXD3, SALL3
Urinary bladder_CT2_basal cell of bladder urothelium: DKK1, KRT5, S100A2
Brain_CT2_Exc L5 RORB MED8: COL22A1, NPFFR2
Palatine tonsil_CT1_macrophage: CD14
Large intestine_CT1_neuroendocrine cell: INSM1
Brain_CT2_Amex 158: NPFFR2, TACR3, WDR86
Brain_CT2_Splat 431: PGR, TBX3
Brain_CT2_LLC 270: ARHGAP6, NOS1, PREX2, TAC1
Peripheral nervous system_CT3_pelvic ganglion NPY/VAChT neuron: NPY
Brain_CT2_Inh L5-6 PVALB SST CRHR2: HPGD, RGS5, SPON1
Brain_CT2_MGE 248: DCN, TAC1
Small intestine_CT1_Paneth: DEFA5, LYZ
Small intestine_CT1_endocrine: CRYBA2
Peripheral nervous system_CT3_myenteric ganglion VIP neuron: VIP
Brain_CT2_DLCT6b 98: CDH24, ERG, IL15
Brain_CT2_Inh L1-3 SST FAM20A: PCSK5, TAC1
Brain_CT2_Splat 386: HOXB3, NR4A2, TACR3
Brain_CT2_Inh L1 LAMP5 RAB11FIP1: ADAMTS20, FREM1, MYH11
Brain_CT2_Inh L1-2 SST CCNJL: CALB1, SPHKAP, TMEM132C
Lymph node_CT1_B Cell Zone Reticular Cell: CXCL12, PECAM1, TNFSF11
Brain_CT2_URL 297: RBP3
Spleen_CT2_Splenic Stromal Cell: CCL21, CR1, CXCL13, NGFR, THY1, TNFSF11
Lymph node_CT1_Naive CD4+ T cell: CCR7, CD28, CD3D, CD4, CD8A, SELL
Brain_CT2_MSN 430: GABRG1, PENK
Large intestine_CT1_neutrophil: FCGR3B, FUT4
Brain_CT2_Splat 237: BCHE, CMTM8, PDGFD
Brain_CT2_Thex 454: TAFA4
